Gene list: sarcoma cell line
Species: Homo sapiens
Database: Harmonizome dataset TISSUES Text-mining Tissue Protein Expression Evidence Scores
Set type: tissue
Association: protein-tissue associations from automated text-mining of biomedical literature
Measurement: association by text-mining

Genes (1088):
MMP2, G3BP1, MMP9, MMP14, FLI1, TIMP2, EWSR1, TIA1, RHD, PLAU, FN1, SEMG1, PLG, TP53, TIMP1, PABPC1, HRAS, MDM2, MMP7, RTN4R, TDRD3, ADRA1B, ELAVL1, BCCIP, FUS,
EIF2S1, TFPI2, XRN1, AKT1, DCP1A, JUN, MMP1, TSPO, SEBOX, ADRB2, CDKN1A, CHRNA4, RBM42, KRAS, RASA1, RTN4RL2, FURIN, CASP3, USP10, SERPINE1, RECK, SCG3, NRAS, RDM1, TNF,
MPZL1, PAX3, HRH1, SUGT1, EIF4E, SGCD, DCP2, TNFSF10, SRC, ITGA11, TGFB1, VEGFA, H2AX, GOLPH3L, DDX6, CENPC, ANPEP, MTOR, CDK4, ADORA1, TIAL1, POT1, PYROXD2, VAMP4, JAK1,
STAT1, RAD51, MYO5A, FOS, IGF1R, SPATA13, SH3D19, GNRH2, TARDBP, PLAT, CD9, ZHX2, LSM14A, CCND1, TOMM34, KNG1, COL13A1, ESS2, ABCB1, DHFR, MTAP, CD44, EIF4G1, POM121L7P, TOP1,
SSPN, HIF1A, LSM14B, HPX, MMP3, SAMD4A, RAC3, DUX4L6, BAX, RAC1, TMBIM6, TFAP4, MYOD1, DUX4L8, FGF2, IFNA1, CDO1, RB1, RNASEL, PLOD3, DDX19B, VCL, AFAP1L1, TYK2, MYOG,
EGFR, CIITA, AMFR, MAPK8, MCRS1, CAPRIN1, ITGA2, SP1, HHAT, EIF2AK4, SEC14L1, PAX7, LAMC1, JUP, NIBAN2, ECT2, IGF2, CA9, CDON, FLT1, MMP16, TSPAN1, COPB2, CHERP, KCMF1,
BIRC5, SYNCRIP, TSPAN4, CASP9, STX6, RAD52, ARFIP1, HDAC9, ECD, ATP1B4, CASP8, ANXA5, EIF3CL, IGFBP6, TNC, TYMS, LOXL3, NID1, CHRNA1, VSIR, CDC42, RGS8, CASC3, NABP2, ADCY2,
PARP1, GLMP, BECN1, ULK3, AGO2, TNFRSF1A, H2BC26, H2BC18, H2BC9, RAD51C, H2BC5, H2BC1, CENPB, GGH, KCNN1, DDIT3, EGR1, GYG2, FPGS, IGHV3-30, CGB7, KCNN2, H2BC7, H2BC4, CGB5,
B3GNT6, SGCA, MRM2, HSPA4, TKTL1, ZBP1, TNFRSF10C, BTN3A3, STAT2, CGB3, CGB8, KCNN3, DHX36, P4HB, LHFPL6, SOD2, FTSJ3, CDKN2A, IGF1, CSN1S1, MTMR12, MVP, CDK6, HGS, RPSA,
GPI, G3BP2, USF1, TERT, ARHGAP25, GSTT2, SDC2, DDX42, NR3C1, SERPINB10, SERPINB2, LAMC2, ROCK1, GSTT2B, XAB2, APRT, CREB1, EIF3C, STAT3, YBX1, LDLR, KLRK1, HSP90AA1, IL1A, FBLN5,
HGF, IFIT1, CDK2, SRP9P1, SRP9, ESD, INS, RPS3, ITGA3, WEE1, DMD, TBX1, DNAH8, BTN3A2, MCRIP2, GADD45A, CHRNE, BCL2L13, CD248, TOMM20, HPRT1, ANXA2, IRF1, LAMB2, ADGRE5,
ACTG1, MMRN1, TKTL2, SCG2, RAB27A, MMRN2, EIF2AK1, PPP1R15A, TNFRSF10B, CD4, NFKBIA, RRAS2, MUSK, SSX3, LYRM1, WIZ, CENPS, PTK7, MYCN, HLA-B, DSG2, SPATS2L, MAP3K2, MET, ITGA7,
BAIAP2L1, LDB3, FGFR1, MGAT5, SQSTM1, PDZD4, MYC, PLET1, EIF4H, DAZAP2, RIGI, LGALS4, LAMA4, TRIM5, XPR1, IFNB1, EMILIN1, PVR, FAXDC2, GLB1, HNRNPA1, TMSB15A, CPEB1, RPS5, PDGFB,
MAP3K14, JAK2, CIRBP, LIG3, WNT5A, ATF4, IFIT2, DCK, MMP10, PROM1, CTNNA2, XRCC2, HSPA1B, ACTB, TNFAIP3, PRELID1, UHRF2, AR, TMSB4X, MAP2K1, SIRT1, CHGA, TLCD3A, RPH3A, ARHGAP24,
COL19A1, GSTA1, MAPK3, PTPRN, SH2D3C, ARHGAP31, KHSRP, MDM4, VAMP8, HPSE, CTSG, EXTL2, ROCK2, RNF17, VAMP7, P4HA1, CPE, PRRC2A, FGF11, CAT, CDH2, LRIG1, PACSIN3, SETBP1, ATXN2,
RHOJ, SLC10A6, FAIM, CELF1, CPEB4, XIAP, ADAM12, GPC3, COL14A1, CALR, NF1, RELA, XAF1, CCNB1, C8A, AXL, F9, ETF1, SLC10A4, SDC1, PEF1, AKAP12, SERBP1, F3, LAMA5,
TSPAN2, MZF1, GSTA2, ITGA6, PTEN, PACS1, NNAT, TRIM24, MMP26, AP2B1, CTSB, HDAC6, TIMP3, SRSF1, IL2, RPLP1, LAMB3, BCL2L1, EIF2AK3, PLK1, CASP8AP2, TXN, TENM2, WNT2, HNRNPA3,
NAP1L4, ZRANB2, GCA, FGF1, EIF4A3, PI4KB, DCN, METAP2, EIF4B, FADS1, EIF4A1, IL1B, UBASH3B, MDC1, WFDC1, MAGOH, ETS1, PTGDS, GSTA3, ABCG2, HSP90B1, GSTA4, INSR, CA2, CDKN1B,
NACC1, STAU1, PQBP1, DDX39A, ISG20, ROCK1P1, CENPA, RACK1, TPM1, DSP, ENO2, HDAC1, LIG4, GLI1, SGCG, WNT3A, ATE1, SLC25A37, H3-7, MAGOHB, PAWR, THRSP, AIFM1, RAPSN, RAB3GAP1,
H3-3B, H3-3A, MGST1, NAB1, AGER, RASD1, DVL2, MAEL, PUM2, SLC25A3, IFNA8, EDAR, CAPN5, EIF3M, KIF5B, CCND3, APAF1, ADRB1, SLC10A3, GBP2, MYF6, SNHG12, NGF, PUM1, EIF3F,
TNFRSF10A, SYCN, MLNR, DMRT2, JAM3, MMP25, TLK1, ANG, MSI2, UFD1, SERPINB1, DDX1, FBLN1, GPC5, CD53, ATM, LOXL2, TBX22, ARID5B, CAPN7, ERN1, YES1, SERPIND1, UBQLN2, STX7,
MIR130B, HNRNPDL, EPHA3, HBEGF, ADAMTS20, ITM2A, SERPINE2, LCTL, LPAR3, PXN, PRMT1, ITGB1, ITGA4, EDNRB, ENG, C19orf48P, DIABLO, CSNK1E, CAPN2, EXOSC8, BGN, DAG1, NME1, HSPA1A, TAF15,
GLI2, TRIO, ACOT1, IGLV2-8, ID2, NKX6-2, ATF6, SPAG5, LOXL4, ALB, APLP2, PDGFC, TNK2, PGR, GYG1, EEF1A1P6, SFRP5, SIM1, CLSPN, PIGF, LYN, BBC3, NR0B1, WDR20, SFRP1,
SFRP2, CD177, SSTR5, MIR145, MSTN, PDLIM5, SKP2, PLCD1, CREBBP, COL11A2, KCNA5, CETP, SREBF1, CEACAM1, COL11A2P1, ABCB5, HNRNPD, P2RY2, CXCL14, FCF1, MRPS7, DKK1, AARS1, KAT2B, BARHL1,
ACVR2B, EEF1A1, RPIA, MDK, GRIN3B, GNA15, CARM1, GSTM4, COL11A1, GNA11, TMPO, FTSJ1, KIF2C, ELAVL4, SMARCA4, KRT75, ZNF77, CDKN2C, HLTF, GRB2, GCNT4, ELAVL2, BCKDHB, SLC28A2, SST,
IFNA2, SMARCB1, PIAS2, GCNT1, TAPBP, NT5C2, ADRA2C, CENPV, KMT2A, TNS1, GCNT2, CKM, DPYSL3, SLC1A3, GHSR, ART3, SLC10A1, ESR1, CD226, UTS2, GRM8, PLD2, MAEA, PIDD1, IRS2,
KLK4, SLC1A2, CSPG4, DACH1, PDZK1IP1, CNR1, GRIA4, HSD3B2, ADA, SGPL1, SFTPA1, PYY, NME3, NME4, BDKRB2, IRS1, SUOX, ADK, MICA, FADS2, BDKRB1, PEX14, IPO9, SET, LPL,
CALM3, CALM2, FOXO1, CALM1, PID1, SLCO4A1, UTS2R, CYP2J2, SLCO1C1, ADRA1D, FER, PYGB, PYGL, EPS15, GSS, PYGM, PRKDC, BAG5, KDM4B, GRIK4, SFMBT1, CYP4V2, THBS1, TFAP2A, MLN,
MYCL, LPAR5, ING2, CIDEC, LIFR, XPO1, ARHGEF2, BRCA2, BRD3, PIF1, CT45A1, CXCL12, UCN2, MMP13, RPS6KA1, ITPR3, LUM, ADRA1A, CYP17A1, GPC1, MX1, ADAR, ANGPTL1, XRCC3, TNIK,
BIRC6, PITPNM1, TES, ZIC1, NOTCH2NLA, TERF1, SCYL1, ATP2A2, NOTCH2, SLC29A3, GYPA, HEY1, IGFBP3, RHEB, FZD3, AOC3, FBN1, DAND5, MUC15, LSM1, ACVR2A, FTL, PCSK6, PRL, NPY,
METAP1, FTH1, ELN, ASPN, FIP1L1, BMP1, ELAVL3, TOP2A, NFIB, AHCY, SUCLG2, ELOC, PLA2G2A, COL3A1, IL15, TSFM, HIVEP2, ENO1, ATF2, DERL1, NFIA, KLF2, CASP7, CAMKV, TNFRSF14,
CREM, COL2A1, PMAIP1, DVL3, ING3, FRS2, LTBR, FERMT2, RAD17, ADD1, CTNNA3, CA13, MIR93, PPARG, CUL2, YEATS4, SGK1, ACOX1, ELOB, MCM7, PDCL2, GGA3, CNGA1, NOTCH3, ASAH1,
EIF5, KRT6B, ANO2, SYT3, C5, ILK, RPS6, ULBP1, RBP3, CAPN3, FXR1, BICD1, TYRO3, SGCB, NOTCH4, SGCE, TDP1, CD81, RAB3D, GLS, GGA1, HELB, CACYBP, PLEK, EZH2,
ZC3H12A, AAAS, JAG1, ERCC6, WNT2B, SYTL4, MYOCD, SRSF3, FRY, FXR2, DENND2B, PAM, MYEF2, MORF4, MLX, ANGPTL4, PIAS4, AICDA, ABCC3, LTA, POPDC1, GLS2, MICB, IGF2BP1, PCBP2,
KRT15, MIR21, ADGRG6, CASP10, KRT6A, PRDX5, UTRN, COL9A1, SAG, RAB27B, PHLDA2, SMN2, CDSN, MKNK1, SKP1, ZFP36L1, LCMT2, CHGB, PDGFRA, KPNA2, TRNAU1AP, KCNMA1, DYRK1B, PEX19, TNFRSF13B,
TFAP2B, DVL1, USP18, RXRA, PLAA, H4C3, H4C2, H4C1, H4C6, H4C5, H4C4, H4C12, H4C11, H4C9, H4C8, H4C15, H4C14, SOX21, TGFB3, H4C13, H4C16, TRIM47, SLAMF6, NPAS4, DLL1,
KHK, IRF6, SREBF2, SYT7, PCNA, DES, ADAMTS9, RARS1, DKKL1, MLPH, IRF4, E2F1, MSI1, PLAGL1, HLA-A, DHPS, OGT, CDKN2B, JUND, WNT10B, GNRH1, SOX4, WNT11, CDC20, YY1,
COL5A1, CPLX2, MIR133B, TMEM245, PDCD4, PPARA, SLC67A1, ZFP36, LRP6, SGSH, S100A4, LIG1, FZD1, DGCR8, ST13, GRIN2D, SERPINC1, CHEK1, SGCZ, HLA-G, RO60, PRMT5, EFNA1, TGFB2, DYNLRB1,
AGO1, TACSTD2, EVL, KRT5, HK1, NOS2, PIK3CA, CTNNB1, COA8, NCS1, COL1A2, RET, MRPL58, KLK15, EFNA5, GOT2, TNFSF13B, TSN, PROS1, SRF, SIAH1, NGFR, DYNC1H1, SYN3, ZEB2,
CDC25C, ULBP2, FMOD, MYF5, SLC22A3, GRB7, PEG3, PTPN12, CD83, TGOLN2, MAPT, GNAQ, CDC25A, HRH4, HSPA5, OGN, ADORA2A, CD6, GPANK1, KCNJ8, PRODH, SERPINA5, TSPAN8, PAX5, CYP1A1,
CXCL16, STX3, ARID1B, MCAM, OXA1L, TGM2, HLA-DRB1, PCSK2, IRAK4, MYO6, ACHE, DISC1, PCYT1A, LOX, CADM1, CD276, CTSS, LSS, PFN2, PKP1, C9orf72, HIVEP3, MOGS, BOC, PTK2,
KHDRBS1, NFIC, IFNA21, PCDH11Y, TFRC, VCAN, NFIX, NFKB1, COL1A1, HNRNPA2B1, DRD3, TRIM21, SOX9, SSTR4, SCARB2, PCDH11X, HNRNPK, PDGFRB, ODC1, NME2, ERVW-1, CCND2, LGALS3, F2, SCIN,
IFNA17, CTSV, MRC2, PPAN, CYP1B1, SRI, MINK1, WNT7A, PGK1, TGFA, FGFR4, NLE1, SLC10A2, CRYGD, CAST, TP53INP1, ROS1, NRCAM, ECEL1, SORT1, XBP1, CA4, DECR1, SPINK1, STC2,
MMP15, GALP, EIF4EBP1, ENPP2, LCK, SH3BP5, ZNF224, MMP11, SCN3A, TXNRD2, DAZL, BANF1, RBM3
